regulation of ARF protein signal transduction
Homo sapiens, Gene Ontology annotations

Any process that modulates the frequency, rate or extent of ARF protein signal transduction.

Identifier: GO:0032012
Parent terms: is a regulation of small GTPase mediated signal transduction
Regulates: regulates ARF protein signal transduction
Child terms with annotated genes: negative regulation of ARF protein signal transduction (1); positive regulation of ARF protein signal transduction (2)
Aspect: biological process
Evidence codes: IBA biological aspect of ancestor; IEA electronic annotation

Genes annotated directly (3):
- ARFGAP1 (ARF GTPase activating protein 1): involved in, IBA
- GIT1 (GIT ArfGAP 1): involved in, IEA; IBA
- GIT2 (GIT ArfGAP 2): involved in, IEA; IBA

Genes annotated directly: involved in, IEA (16):
CYTH1, GBF1, IQSEC2, PSD4, FBXO8, CYTH3, CYTH2, IQSEC1, CYTH4, PSD, IQSEC3, ARFGEF1, PSD3, ARFGEF2, ARFGEF3, PSD2

Further genes annotated to more specific terms (2):
MAPRE2 MAP4K4
